# NR2E3 (nuclear receptor subfamily 2 group E member 3)

Organism: Homo sapiens
Source: ChEA3 tissue library, colon
Content: genes co-expressed with the factor in samples of this tissue

Co-expressed genes (300):
CTD-2285G11.1, ZNF705EP, RP11-340E6.1, CEP164P1, KRTAP5-11, AC007875.2, RP11-755J8.1, LRRC7, PZP2P, ADAM20P1, CCDC192, BP-2189O9.2, CLEC20A, CCDC179, KIF28P, LINC00674, HCG22, ENPP7P1, SYT16, RFPL1, CDC50CP, RP11-440I14.4, AC004381.8, CR848007.2, RP11-586K12.13,
RP11-353N4.5, AC016582.2, AGAP10P, HSFY2, AKR1C8, RP11-508N22.9, NBPF5P, XX-FW81066F1.2, TDH, FAM25BP, CTD-2207L17.1, RP11-403I13.4, RP11-403I13.9, PDZK1P1, RP11-382B18.5, ENPP7P3, DEFB131A, RP11-481L19.3, CTC-295J13.3, RP11-84A14.6, BMS1P2, RP11-157L3.6, RP11-369J21.13, DASS-23B5.1, DEFB109B,
DEFB109D, GIMD1, CTD-2313N18.7, ENPP7P2, RP11-885B4.2, CTXN2, MOXD2P, ENPP7P7, HMGN2P47, RP3-511B24.5, GLUD1P6, RP11-15B24.3, PPP1R2P1, RP1-172N19.1, RP11-303G3.6, PFN1P4, FAM238A, RP11-262H14.11, RP11-690I21.3, IFITM4P, GPR79P, RP11-481L19.2, RPSAP41, AC090958.5, AC131097.4,
TRGV1, AC009120.3, RP11-404P21.9, PFN1P3, SPINK7, RP11-74M13.5, OR5BK1P, SPDYE18, AC144568.4, HMGN2P35, AP005242.1, AC130709.1, KCNK4, RP13-210D15.4, ENPP7P4, HMGN2P38, CLDN34, AC007228.8, PGBD4P3, FAM25G, PFN1P10, ZNF839P1, TMC3, RP11-141C7.5, PRSS51,
OR52H2P, AP002884.2, OR2A1, AC025263.3, RP11-119D9.4, CEACAM20, RP3-465N24.5, PGA5, RP13-210D15.9, HMGB1P35, PFN1P6, RP11-433C9.3, RP11-23J9.7, AC005779.2, PARP4P3, ANTXRLP1, RP11-1221G12.2, NUP210P3, MRPL35P3, BPIFB9P, RP11-266K4.1, FAM25A, DEFB109A, AC000095.12, OR8T1P,
SULT1A3, BMS1P7, RPL13P6, BMS1P4, GOLGA8M, ACOT6, BP-2171C21.2, RP11-204M4.2, AC213203.1, RP11-553K23.2, KRT6C, SERTM2, MGAM2, C5orf67, RP11-12A20.11, TTC36, RP4-614O4.11, PTP4A1P6, OR5AH1P, ST3GAL1P1, AC010642.2, RP5-937E21.8, ERLEC1P1, CYP4A26P, GRIFIN,
RP11-727A23.8, ZNF705A, AC007283.4, MED28P7, RP11-214K3.25, OFD1P6Y, CPLX3, CD99P1, ULK4P2, RP11-100G15.12, AC114737.3, RP11-343C2.7, RP11-23J9.6, UOX, ANKRD18CP, RP11-343C2.9, METTL21EP, RP11-64D22.5, ATE1OSP, CTD-2547E10.6, BMS1P3, CDH9, RP11-572F4.1, VPS11, MRPS6P2,
RP11-402G3.5, ABCB1, RP11-403P17.5, RP11-192I24.1, RAB40AL, STRIP1, OR52V1P, RP11-50E11.2, RP11-1223D19.1, NPPA, RP11-100G15.10, RP11-474N8.9, AC018804.6, CLVS2, SMURF2P1, RP4-758J24.4, RP11-98L12.2, RPS21P4, HMGN2P27, ETDB, RP13-33H18.1, PPP1R2P2, RBMY2NP, RP11-260N14.1, AC010547.9,
CSPG4P13, UBE2Q2P11, GABARAPL3, CTC-250P20.2, PFN1P8, AC073135.8, CICP6, KRT89P, TRIM26BP, RBMY2EP, NUPR2, RP11-113C12.4, SLC6A21P, R3HDML, RP11-402G3.3, RP11-113D6.10, RP11-392E22.5, AC055876.1, ZFP92, ZNF883, RP5-875O13.6, FAM182B, RP5-1173I20.1, NKX2-2, SIGLEC22P,
CSPG4P5, COX7BP2, PLGLA, KRT73, RP11-96C23.11, NIPA2P1, RP11-69H7.2, RP11-330M2.4, DCST1, OR6E1P, GLUD1P2, PTCHD3P1, RP11-206L10.8, GS1-124K5.8, CALR4P, RP11-55J15.2, RP11-182J1.14, SLC25A24P1, UBE2L2, RAB28P5, CSPG4P11, RP11-480I12.9, KHDRBS2, RBFOX1, RPL7P42,
CDRT15, GJA9, RP11-231C14.6, FADS2B, GRM3, CCDC200, RP11-106M3.2, CTC-459F4.6, CH17-478G19.2, RP4-777O23.3, RP11-495P10.10, HMGB3P20, RP11-295P9.13, RP11-505K9.4, ALX3, RP11-141C7.2, RP11-6B6.3, RP11-741G21.1, ANOS2P, HNRNPA1P62, MT1CP, RP11-894J14.5, RP11-551L14.8, CCL27, RP11-248C1.3,
KRTAP5-2, RP11-58C22.1, OR14A2, TMED11P, AC092835.2, ALG1L2, AC073464.7, TRIM17, RPL23AP34, SCAMP1, USP9YP14, RP11-123K3.4, TEX21P, AC023908.1, ANKRD20A17P, RP4-809F18.1, LINC03124, CYP4F23P, SNX18P26, SPINK13, ACR, IMPA1P1, FAM90A2P, FAM187B2P, RP11-15B24.5
